cocaine abuse
Homo sapiens, DISEASES (Jensen lab), experiments channel; confidence from 1 to 5

A substance abuse that involves the recurring use of cocaine despite negative consequences.

Identifier: DOID:809
Synonyms: cocaine use disorder
Parent terms: is a substance abuse; is a Cocaine-Related Disorders

Genes annotated directly: confidence 1, TIGA (7):
- TRAK2 (trafficking kinesin protein 2)
- CATSPERT (catsper channel auxiliary subunit tau)
- ADGRL2 (adhesion G protein-coupled receptor L2)
- CASP8 (caspase 8)
- FLACC1 (flagellum associated containing coiled-coil domains 1)
- STRADB (STE20 related adaptor beta)
- NSG2 (neuronal vesicle trafficking associated 2)
